Organism: Drosophila melanogaster
Source: Alliance of Genome Resources curated wild-type expression

Genes expressed here (2):
- DAT (Dopamine transporter): (adult stage, in situ reporter)
- pdm2 (POU domain protein 2): (adult stage, in situ reporter)

Structure: vest
Bilaterally paired synaptic neuropil domain that is the largest and most medial domain of the ventral complex. Its inferior (ventral) boundary with the saddle is demarcated by a glial sheath and the medial and lateral sides are flanked respectively by the esophagus and inferior fiber system.
Identifier: FBbt:00040041
Synonyms: VES
Parent terms: is a synaptic neuropil domain; part of ventral complex
